Set: other phenotype
Species: Mus musculus (genes given as human orthologs)
Database: Harmonizome dataset MPO Gene-Phenotype Associations
Link: http://www.informatics.jax.org/searches/Phat.cgi?id=MP:0005395
Set type: phenotype
Association: gene-phenotype associations from phenotyping studies of knockout mice
Measurement: association by various assays depending on phenotype

Genes (162):
ABCD1, ABCD4, ACP2, ACSBG2, AFM, AIRN, ANKRD11, ANKRD12, ARHGEF4, ASCC3, ASIP, ATOX1, ATP7B, AXIN1, BABAM2, BAG3, BLOC1S6, BRPF1, BSX, BUB1, C1orf198, CAPN2, CCNYL1, CD200, CDC20,
CELSR1, CHRNG, CISD2, CLP1, CNR1, CPT1A, CRH, CSF2, CSN2, CTNNB1, CUL1, CYB561, DLG4, DLL1, DPPA3, DPPA4, EFEMP1, EIF2AK4, EIF4H, ELK4, ELMOD1, EMID1, ENTPD1, EPM2A, ETNK2,
FBN1, FBXO11, FHL1, FKBP9, FOXB1, G3BP1, GCM1, GJA1, GNA11, GPR3, GRHL3, GSE1, GSTA3, H6PD, HORMAD1, HSF2, IL11RA, ITGB3, ITGB5, KCNJ12, KCNJ16, KDM1B, KDM4C, KHDC3L, KIAA1549L,
KLHDC2, KPNA6, LDLR, LRPAP1, MAP3K1, MARCHF9, MED18, MINDY1, MPI, MRE11, MTHFD1, MYO6, MYSM1, NFIA, NFYA, NHLRC1, NLRP5, NME1, NODAL, NOS1, NOS3, NR1D2, NTHL1, NUP88, OOEP,
PARL, PARVB, PDE6B, PER2, PEX16, PGD, PHEX, PLA2G4A, PLAGL1, PMM2, PRDX6, PTCH1, PTGS1, RBP2, RETREG3, RHBDF2, RIC1, RPE65, RRAS2, SCD, SCNN1G, SECISBP2, SETMAR, SFRP1, SFRP2,
SGF29, SH3KBP1, SIRT2, SLC11A2, SLC23A1, SLC25A38, SLC30A4, SLC38A10, SLC39A3, SLC39A4, SMOC1, SMPDL3B, SNIP1, SRSF4, ST3GAL1, ST6GAL1, SUPV3L1, SYTL1, TGIF1, TMC8, TMPRSS6, TNFAIP1, TP73, TRPC3, TSHR,
TTLL4, UBE2Q1, UCP1, UMOD, VANGL2, VAT1L, VNN1, XIAP, XYLB, ZAR1, ZFP57, ZNF106
